GeneRIF Biological Term Annotations
Organism: Homo sapiens
Source: Harmonizome
Statements describing functions of genes distilled from biomedical publications

## git
Genes: ARHGEF7, HIF1A

## solenoid
Genes: ANK2, TLR3

## mir216b
Genes: BECN1, CSNK2A1, MIR216B

## mir196a2cc
Genes: MIR146A, MIR149, MIR196A2, MIR499A

## abruptio
Genes: MTHFD1, MTHFR, NOS3

## lutheran
Genes: BCAM, LAMA5, MMP14

## alkaloids
Genes: ABCC10, CYP3A5, ESR1, SLC36A1, TP53

## mhcis
Genes: LILRB1, LILRB2

## p68p72
Genes: DDX17, DDX5

## py287
Genes: RBFOX1, RBFOX3

## p2a
Genes: APOA1, HP

## ciprofloxacin
A quinolone that is quinolin-4(1H)-one bearing cyclopropyl, carboxylic acid, fluoro and piperazin-1-yl substituents at positions 1, 3, 6 and 7, respectively. (Chemical Entities of Biological Interest Ontology, CHEBI_100241)
Genes: DNMT1, FLI1, TLR4, TLR8

## phosphotransferase
Genes: IDE, KIT

## p202
Genes: AIM2, E2F1, TP53BP1

## serine394
Genes: CSNK2A1, HDAC2

## nonketotic
Genes: BOLA3, GLDC, GLRX5, LIAS

## laxity
Genes: B3GALT6, IGF1, KIF22, NIN

## nephroma
Genes: DICER1, IGF2

## vitelliform
Genes: BEST1, HTRA1, IMPG1, IMPG2, PRDX3, PRPH2

## polynesian
Genes: FTO, IFNG, MICA, OCA2, SLC17A1, SLC2A9

## mir320b
Genes: ICAM1, MIR125B1, MIR320B1

## mir154
Genes: CCND2, HMGA2, MIR154, MIR376B, MIR431, TLR2

## ssa1
Genes: HSP90AA1, HSP90AB1, SAA1

## tao1
Genes: MAD2L1, TAOK1

## p1p73
Genes: E2F1, KAT2B, SIRT1, TP53, TP73

## polyuria
An increased rate of urine production. (Human Phenotype Ontology, HP_0000103)
Genes: AQP2, AQP5, AVP, REN

## pkai
Genes: KCNA3, KCNN4, PRKAR1A

## suzhou
Genes: CCL2, ITGA2, PARK16

## neurocutaneous
Genes: AP1S1, BRAF, MTOR, SNAP29

## nup93
nucleoporin 93kDa.  (NCBI Entrez Gene Database, 9688)
Genes: NUP93, NUP98

